Organism: Homo sapiens
Source: Harmonizome dataset GeneSigDB Published Gene Signatures
Set type: PubMedID
Association: gene-PubMedID associations by PubMedID of publication reporting gene signature
Measurement: association by data aggregation

Genes (48):
DNAJA3, PDCD10, CYCS, BARD1, CYFIP2, UTP11, ZC3HC1, HSPE1, FASTKD2, FBXO11, SETX, BAG4, DNM1L, RNF34, SMARCD2, ANXA5, TPD52L1, DEDD, MARCKSL1, CASP2, BIRC5, CUL1, CUL3, NUP62, API5,
EIF2AK2, RASA1, NDUFS1, CSE1L, TP53, HDAC1, TNFRSF21, SON, B3GNT4, NIT1, ARF6, RAD21, TIA1, PTEN, FASTKD3, DONSON, BUB1B, DIABLO, MSH6, STAMBP, UBE4B, STK3, PSMC5

Gene list: 20215539-SuppTable2b
Study: PMID:20215539
Link: http://genesigdb.org/genesigdb/signaturedetail.jsp?signatureId=20215539-SuppTable2b
